Organism: Homo sapiens
Source: KEA3, ARCHS4.coexp library
Content: genes co-expressed with the kinase across public RNA-seq samples

Co-expressed genes (300):
OR1L3, RLBP1, HYDIN, OR4A4P, FSCN2, OR2T3, TRIM51FP, OR5BM1P, RGPD1, ZNF705CP, CASZ1, GNAT2, CFAP69, NRL, SPATA31D4, SGIP1, OR2T4, UBTFL5, ALMS1, SEPSECS, STK35, RGR, ZNF734P, ARHGEF9, GNAT1,
CSPP1, CLUL1, LACTBL1, GRK1, OR8D1, OR5AR1, TMEM215, TULP1, GNB3, AGAP1, OR2M7, DSCAML1, ARMC10, OR2M2, TPBG, RTBDN, RRH, OSBP2, USP17L2, GARS1P1, GMEB2, USH2A, ELSPBP1, GUCA1C, SLC9B1P3,
CICP6, RCVRN, SAMD7, OR4F3, GUCY2D, SLC24A1, SLC4A7, RORB, MXRA7, SMR3A, TF, MUC16, UNC13C, OR4F8P, MYH15, OR8U3, OR4D10, PDE6H, GTF2IP9, ANKRD33B, FSTL5, FRMPD2B, CACNA1F, MUC12, PLEKHB1,
SLC6A6, THSD7B, SPATA31A6, RGPD4, KCNJ14, DRD4, OR2T27, VSX2, OR51L1, OR6B3, PTPN13, NDUFB4P10, FRZB, RP1, FRMPD2, MPP4, OPN1LW, AIPL1, RGS9BP, MTCYBP7, OR11H2, NBPF6, POTEB3, RP1L1, CRX,
WIF1, MTND2P19, PDE6G, SLC1A7, CNTNAP3, ADD1, RDH8, NF1P2, RPGRIP1, USP17L11, CACNA2D4, ANKRD20A3P, DEFB108A, GNGT1, PLCD4, OR4F28P, TMEM237, RAX2, OR7E16P, THSD1, POTED, MZT1P2, MTND1P15, DEFB119, KCNV2,
OR11H1, NPVF, NBPF11, PPIP5K1, CABP5, GABRR1, ZNF782, SCN10A, CC2D2A, KCNB1, ROM1, ASAH2, DEFB105B, CAMSAP1, ANKRD20A1, TAS2R63P, LRIT1, OR5I1, GRM6, CPLX4, KIAA1614, OR2S1P, NANOGP1, ZKSCAN3, OR2G3,
MESTP4, MAP3K19, OR5AK2, DEFB104B, OR8H3, ZNF501, MTND3P6, DLG4, PDE6C, PCBP4, GUCA1A, ATP8A2, CIAO2AP1, DNAH7, ENO2, OR52N1, XIAP, PRELID2, SV2B, STX3, EYS, ANKRD20A8P, OR11H12, ANKRD33, RGS8,
FMN1, ACSL6, OR5D16, THEM7P, PCBP3, SMG1P4, HAUS6P2, ZNF385A, ZFYVE26, ABCG4, SOCS5P2, CABP4, POTEH, OR11H13P, RGPD3, CDHR1, OR2AG1, FRMPD1, ZNG1E, SAG, OR2M3, DHX35, OR2T5, ESRRB, OR2T2,
OR10K2, RBP3, ELOVL4, RPE65, DPY19L1P2, ADGRG4, OPN1MW, IMPG1, OR4H12P, PDE6B, UBTFL1, IMPG2, GUCA1B, PDC, SPTBN5, OTOL1, CT47A12, PLCH2, GNB1, AGTPBP1, UGT2B24P, RGPD6, NF1P1, POTEB2, OR1S2,
USP17L6P, UQCRHP2, FAM169A, PDE6A, SLC28A3, CX3CL1, PROM1, EPB41L2, TRIM64DP, CNGA1, RS1, SMG1P7, OR2M1P, CPLX3, TMEM97P1, PTPN20, PDZK1P1, OR4F7P, OR5AS1, CT45A5, ANO2, OR4F17, RBMY1KP, DGKE, DOC2B,
ZNF733P, PRPH2, LRIT2, OR4F21, OR2T7, HCN1, CNGB1, DEFB116, LPA, PRCD, NBPF9, RIMS2, ZNF419, ARR3, DEFT1P2, OR10K1, MRGPRE, SEPTIN4, UNC119, TCP11X3P, EGFLAM, MROH9, RHO, NXNL1, HYDIN2,
OR4F4, OR4P4, SLC9C2, GM2AP2, KLHL8, ATP13A5, MAK, OPN1MW2, OR1D2, FABP12, RGPD8, OR2M5, RDH12, RD3, GLUL, EYA2, OR9G3P, SOX21, PARGP1, TULP4, UGT2B25P, ABCA4, CLCN4, DNAH2, DYNC1I2P1

Kinase: GUCY2F (guanylate cyclase 2F, retinal)
